# alcohol dehydrogenase (NAD+) activity

Organism: Schizosaccharomyces pombe
Source: Gene Ontology annotations
Aspect: molecular function
Evidence codes: EXP inferred from experiment; IBA biological aspect of ancestor; IEA electronic annotation; ISO sequence orthology; ISS sequence or structural similarity

Catalysis of the reaction: an alcohol + NAD+ = an aldehyde or ketone + NADH + H+.

Genes annotated directly (6):
- adh4 (alcohol dehydrogenase Adh4): enables, EXP PMID:15040954; EXP PMID:16999687; IEA; IBA
- adh1 (alcohol dehydrogenase Adh1): enables, IEA; IBA
- fmd3 (glutathione-dependent formaldehyde dehydrogenase): enables, IEA; ISS; IBA
- SPOM_SPCC663.09C (dehydrogenase): enables, ISO
- fmd1 (glutathione-dependent formaldehyde dehydrogenase): enables, IEA; ISS; IBA
- hom6 (homoserine dehydrogenase): enables, IEA

Further genes annotated to more specific terms (2):
- tms1 (hexitol dehydrogenase)
- SPOM_SPAC19G12.09 (NADH/NADPH-dependent indole-3-acetaldehyde reductase AKR3C2)

Identifier: GO:0004022
Synonyms: aldo-keto reductase (NAD) activity
Parent terms: is a alcohol dehydrogenase [NAD(P)+] activity
Child terms with annotated genes: L-iditol 2-dehydrogenase (NAD+) activity (1); indole-3-acetaldehyde reductase (NADH) activity (1); ethanol dehydrogenase (NAD+) activity (2)
